lymphocyte migration into lymphoid organs
Macaca mulatta, Gene Ontology annotations

The movement of a lymphocyte within the lymphatic system into lymphoid organs such as lymph nodes, spleen or Peyer's patches, and its subsequent positioning within defined functional compartments such as sites of cell activation by antigen.

Identifier: GO:0097021
Parent terms: is a lymphocyte migration
Child terms with annotated genes: lymphocyte migration into lymph node (1)
Aspect: biological process
Evidence codes: IEA electronic annotation

Genes annotated directly: involved in, IEA (4):
- ARTN (artemin)
- CADM1 (cell adhesion molecule 1)
- CRTAM (cytotoxic and regulatory T cell molecule)
- GPR25 (G protein-coupled receptor 25)

Further genes annotated to more specific terms (1):
- WNK1 (WNK lysine deficient protein kinase 1)
